Gene list: Rectal Neoplasms
Species: Homo sapiens
Database: Enrichr library GeDiPNet 2023
Set type: genes associated with a disease
Resource: http://gedipnet.bicnirrh.res.in/

Genes (31):
KIT, TYMS, PMS1, NRAS, FAN1, NTHL1, EPCAM, PDGFRA, SDHC, RPS20, MCC, LINC01942, SEMA4A, SDHB, EGFR, SDHA, PMS2, LINC01847, STK11, MLH1, MUC2, BMPR1A, PIK3CA, MLH3, MSH6,
TGFBR2, APC, MSH2, KRAS, CDKN1B, IQCM
